Organism: Homo sapiens
Source: Harmonizome dataset DISEASES Text-mining Gene-Disease Association Evidence Scores
Set type: disease
Association: gene-disease associations from automated text-mining of biomedical literature
Measurement: association by text-mining

Genes (43):
- TMC8 (transmembrane channel like 8)
- CLEC6A (C-type lectin domain containing 6A)
- TMC6 (transmembrane channel like 6)
- CIC (capicua transcriptional repressor)
- RNASE7 (ribonuclease A family member 7)
- TECR (trans-2,3-enoyl-CoA reductase)
- CDO1 (cysteine dioxygenase type 1)
- CBS (cystathionine beta-synthase)
- SQLE (squalene epoxidase)
- SLC30A1 (solute carrier family 30 member 1)
- HLA-DMA (major histocompatibility complex, class II, DM alpha)
- ATAD3A (ATPase family AAA domain containing 3A)
- CHIA (chitinase acidic)
- CAT (catalase)
- TYR (tyrosinase)
- EEF1A1P6 (eukaryotic translation elongation factor 1 alpha 1 pseudogene 6)
- CDKN1A (cyclin dependent kinase inhibitor 1A)
- AHR (aryl hydrocarbon receptor)
- MS4A2 (membrane spanning 4-domains A2)
- S100A7 (S100 calcium binding protein A7)
- EEF1A1 (eukaryotic translation elongation factor 1 alpha 1)
- CDK4 (cyclin dependent kinase 4)
- COL3A1 (collagen type III alpha 1 chain)
- CCNE1 (cyclin E1)
- HLA-DQB1 (major histocompatibility complex, class II, DQ beta 1)
- TLR2 (toll like receptor 2)
- CSN1S1 (casein alpha s1)
- IRF6 (interferon regulatory factor 6)
- CDK2 (cyclin dependent kinase 2)
- IL1A (interleukin 1 alpha)
- CCND3 (cyclin D3)
- AIFM1 (apoptosis inducing factor mitochondria associated 1)
- REL (REL proto-oncogene, NF-kB subunit)
- LYZ (lysozyme)
- CD83 (CD83 molecule)
- CYP1B1 (cytochrome P450 family 1 subfamily B member 1)
- CD4 (CD4 molecule)
- TLR9 (toll like receptor 9)
- CD79A (CD79a molecule)
- F3 (coagulation factor III, tissue factor)
- CYP1A1 (cytochrome P450 family 1 subfamily A member 1)
- B3GAT1 (beta-1,3-glucuronyltransferase 1)
- CD80 (CD80 molecule)

Gene list: superficial mycosis
A fungal infectious disease that results_in infection of the outermost layer located_in skin or located_in hair shaft, has_material_basis_in Fungi. No living tissue is invaded and there is no cellular response from the host. (Human Disease Ontology, DOID_0050133)
